Gene set: Sideroblastic anemia and mitochondrial myopathy
Species: Homo sapiens
Database: Enrichr library Rare Diseases AutoRIF Gene Lists
Set type: genes associated with a disease
Resource: https://amp.pharm.mssm.edu/geneshot/

Genes (24):
- AARS1 (alanyl-tRNA synthetase 1)
- ABCB7 (ATP binding cassette subfamily B member 7)
- ACADVL (acyl-CoA dehydrogenase very long chain)
- EP400 (E1A binding protein p400)
- FARS2 (phenylalanyl-tRNA synthetase 2, mitochondrial)
- GALNT9 (polypeptide N-acetylgalactosaminyltransferase 9)
- GLRX (glutaredoxin)
- GLRX5 (glutaredoxin 5)
- HSPA9 (heat shock protein family A (Hsp70) member 9)
- ISCU (iron-sulfur cluster assembly enzyme)
- MMP17 (matrix metallopeptidase 17)
- MT-ATP6 (mitochondrially encoded ATP synthase 6)
- NDUFB11 (NADH:ubiquinone oxidoreductase subunit B11)
- PTGS1 (prostaglandin-endoperoxide synthase 1)
- PTGS2 (prostaglandin-endoperoxide synthase 2)
- PUS1 (pseudouridine synthase 1)
- PUS7 (pseudouridine synthase 7)
- RARS1 (arginyl-tRNA synthetase 1)
- SLC25A38 (solute carrier family 25 member 38)
- TFAM (transcription factor A, mitochondrial)
- TRMU (tRNA mitochondrial 2-thiouridylase)
- TYR (tyrosinase)
- ULK1 (unc-51 like autophagy activating kinase 1)
- YARS2 (tyrosyl-tRNA synthetase 2)
